Organism: Mus musculus
Source: Mouse Genome Informatics, Mammalian Phenotype annotations of single-gene genotypes

Genes whose perturbation gives this phenotype (1):
- Ackr3 (atypical chemokine receptor 3): Ackr3<tm1.1Fma>/Ackr3<tm1.1Fma> PMID:17804806

Phenotype: unicuspid aortic valve
the presence of one cusp and associated flap in the aortic valve instead of three
Identifier: MP:0010596
Parent terms: is a abnormal aortic valve cusp morphology
